# mitochondrial electron transport, succinate to ubiquinone

Organism: Drosophila melanogaster
Source: Gene Ontology annotations
Aspect: biological process
Evidence codes: IBA biological aspect of ancestor; IDA direct assay; IEA electronic annotation; IMP mutant phenotype; ISS sequence or structural similarity; NAS non-traceable author statement

The transfer of electrons from succinate to ubiquinone that occurs during oxidative phosphorylation, mediated by the multisubunit enzyme known as complex II.

Genes annotated directly (9):
- SdhAL (Succinate dehydrogenase, subunit A (flavoprotein)-like): involved in, NAS PMID:37823874; IBA
- CG14757 (uncharacterized protein): involved in, IBA; IEA
- CG12895 (uncharacterized protein): involved in, IBA; IEA
- SdhCL (Succinate dehydrogenase, subunit C-like): involved in, NAS PMID:37823874; IBA
- SdhBL (Succinate dehydrogenase, subunit B (iron-sulfur)-like): involved in, NAS PMID:37823874; ISS
- SdhB (Succinate dehydrogenase, subunit B (iron-sulfur)): involved in, NAS PMID:15693940; IDA PMID:17056719; NAS PMID:37823874
- SdhA (Succinate dehydrogenase, subunit A (flavoprotein)): involved in, NAS PMID:15693940; NAS PMID:37823874; IBA
- SdhC (Succinate dehydrogenase, subunit C): involved in, NAS PMID:15693940; IMP PMID:17854771; NAS PMID:37823874; IBA; 1 more
- SdhD (Succinate dehydrogenase, subunit D): involved in, NAS PMID:15693940; NAS PMID:37823874; IBA

Complexes and other annotated entities (2):
- Mitochondrial respiratory chain complex II, testis-specific variant: involved in, NAS PMID:37823874
- Mitochondrial respiratory chain complex II: involved in, NAS PMID:37823874

Identifier: GO:0006121
Synonyms: mitochondrial electron transport, succinate to coenzyme Q; oxidative phosphorylation, succinate to ubiquinone
Parent terms: is a aerobic electron transport chain; part of mitochondrial ATP synthesis coupled electron transport
